GO term: H4 histone acetyltransferase complex
Species: Mus musculus
Database: Gene Ontology annotations
Description: A protein complex which is capable of H4 histone acetyltransferase activity.
Identifier: GO:1902562
Parent terms: is a histone acetyltransferase complex
Child terms with annotated genes: H4/H2A histone acetyltransferase complex (26); NSL complex (11); MSL complex (5)
Aspect: cellular component
Evidence codes: IEA electronic annotation; ISO sequence orthology

Genes annotated directly (3):
- Kansl1l (KAT8 regulatory NSL complex subunit 1-like): part of, IEA
- Kansl1 (KAT8 regulatory NSL complex subunit 1): part of, IEA
- Atf2 (activating transcription factor 2): part of, IEA; ISO

Further genes annotated to more specific terms (38):
Ruvbl1, Mbtd1, Msl2, Acte1, Yeats4, Kansl2, Mrgbp, Ing3, Epc2, Actb, Msl3l2, Msl3, Hcfc1, Mcrs1, Actl6a, Yeats2, Actg1, Ep400, Actl6b, Trrap, Dmap1, Msl1, Meaf6, Wdr5, Phf20,
Brd8, Ogt, Brd8dc, Ruvbl2, Actbl2, Vps72, Morf4l2, Kansl3, Kat5, Phf20l1, Epc1, Morf4l1, Kat8
